Gene list: Common Atrium MP:0010406
Species: Mus musculus
Database: Enrichr library MGI Mammalian Phenotype Level 4 2024
Set type: genes associated with a phenotype
Resource: http://www.informatics.jax.org/

Genes (19):
Anks6, Pitx2, Chtop, Cited2, Ift88, Cc2d2a, Osr1, Plxnd1, Rpgrip1l, Tbx5, Nodal, Dync2h1, Cfc1, Foxh1, Ift27, Ift74, Ltbp1, Dnah5, Pcsk6
